# GOBP_RIBONUCLEOSIDE_METABOLIC_PROCESS

Organism: Mus musculus
Source: MSigDB 2026.2.Mm, GO biological process

ribonucleoside metabolic process

Members (36):
Acp3, Ada, Adal, Adi1, Adk, Ahcy, Ahcyl1, Ahcyl2, Ak1, Apip, Aprt, Bloc1s6, Cda, Enoph1, Enpp4, Gnmt, Hprt1, Icmt, Mri1, Mtap, Mtrr, Nt5c1a, Nt5c1b, Nt5c2, Nt5c3,
Nt5e, Pgm2, Pnp, Pnp2, Ptgdr, Uox, Upp1, Upp2, Urad, Urah, Xdh

Exact source: GO:0009119
